LINC02331
Homo sapiens, Enrichr library lncHUB lncRNA Co-Expression

Set type: genes whose expression correlates most with the named gene across public RNA-seq samples
Resource: https://amp.pharm.mssm.edu/lnchub/

Genes (100):
A1CF, ABCC3, AGFG2, AGT, AKAP7, ANXA13, ANXA4, ANXA9, APCS, ARRDC2, ART4, ASGR2, B3GNT3, BCL2L1, BICC1, C3, C5, CA9, CDC42EP1, CERS2, CFI, CFTR, CHST4, CHST9, CLDN10,
CRP, CRYZ, CTAGE1, CXCL6, CYP3A5, DCDC2, DEPDC1B, DNAJC22, EGLN1, EPS8L2, ERICH5, FGFR4, GJB1, HABP2, HKDC1, HNF1A, HNF1B, HNMT, HSD17B11, HSD3B7, INSIG2, ITGB1, ITIH2, KAAG1, KCNK5,
KIFC3, KRT18, LPGAT1, MAP3K21, MBOAT4, MGAT4B, MIA2, MKKS, MYRF, NEURL3, NR5A2, OCLN, ONECUT1, ONECUT2, OR12D2, OR2I1, PDGFD, PIK3AP1, PKHD1, PROX1, PRR23D1, PRR23D2, RASSF7, RIC8B, SCTR,
SEC14L4, SEL1L3, SERPINA1, SERPING1, SFRP5, SHB, SLC17A4, SLC35C1, SLC37A4, SLC41A2, SLC44A3, SLC5A9, SPATS2L, SPNS2, STS, TM4SF4, TMEM139, TMEM156, TNIP1, TRIM10, UBD, UNC5CL, USH1C, VTN, WWC1
